negative regulation of transcription from RNA polymerase II promoter by pheromones (GO:0046020)
Saccharomyces cerevisiae, YeastEnrichr library GO Biological Process 2018

Set type: genes annotated to a Gene Ontology biological process

Genes (11):
- SUT1 (Sut1p)
- DIG2 (Dig2p)
- STE12 (homeodomain family transcription factor STE12)
- PRR1 (serine/threonine protein kinase PRR1)
- DIG1 (Dig1p)
- PRR2 (serine/threonine protein kinase PRR2)
- ITC1 (Itc1p)
- KAR4 (Kar4p)
- YPL216W (uncharacterized protein)
- ISW2 (DNA translocase)
- SUT2 (Sut2p)
